# Influenza A virus (A/Puerto Rico/8/1934(H1N1)) haemagglutinin (gene: HA)

Organism: Homo sapiens
Source: Enrichr library Virus-Host PPI P-HIPSTer 2020
Set type: human proteins that interact, or are predicted to interact, with a virus or viral protein
Resource: http://phipster.org/

Genes (78):
APP, ARHGEF4, ASAP1, ATM, BAG3, BAIAP2L1, BRCA1, CD101, CD200R1L, CD244, CD274, CD4, CD7, CD8A, CD8B, CTLA4, CTNNB1, EP300, ESR1, FCHO2, FN1, GBP1, GBP2, GBP3, GBP4,
GBP6, GPA33, GRB2, HAPLN1, HAPLN2, ICOS, IGSF3, IGSF6, IGSF8, IGSF9, KIR3DS1, LILRB1, LILRB2, MIS18BP1, MPZ, MPZL1, MPZL3, MTA2, MXRA8, NCAN, NCOR2, NOSTRIN, NPM1, PIK3R1, PILRB,
PLCB4, Q6P2N6, SCN2B, SFN, SIRPA, SIRPB1, SIRPB2, SRC, STAT1, STAT3, STMN4, STX2, THY1, TIMD4, TPM4, TRBC2, TREM2, TRGV3, VARS1, VCAM1, VPREB3, VSTM2B, YWHAB, YWHAE, YWHAG,
YWHAH, YWHAQ, YWHAZ
